Organism: Homo sapiens
Source: ChEA3 tissue library, lung
Content: genes co-expressed with the factor in samples of this tissue

Co-expressed genes (300):
ADGRF5, UNC13B, NDNF, MAGI3, ATP13A4, ATP8A1, USP54, UTRN, ROS1, TMPRSS2, SLC34A2, LRRK2, RAPGEF5, SNX30, AKAP13, FNIP2, SNX25, ARHGAP31, PDZD2, FAM184A, SHROOM4, SECISBP2L, ATP11A, PTPN13, SYNE1,
PLXNA2, GAB1, DLC1, HLF, C1orf116, MACF1, NEDD9, BLTP1, ITGB6, DOCK9, HIPK3, AFF1, AXIN2, MECOM, GPD1L, AHCYL2, LMO7, TNS1, CGNL1, CDKL2, PIGR, AHR, CD302, PARM1, SFTA3,
RALGAPA2, FAM20A, ITGA9, NAPSA, EPB41L5, TACC1, CACNA2D2, ABCA3, NOD1, UBL3, CADPS2, TRANK1, EFCAB14, RASGRF1, COBLL1, STEAP4, DOCK4, PARP14, PREX2, CTSH, HOPX, MPP7, CPAMD8, OCLN, BMPR2,
SORBS1, PPP1R13B, SLC15A2, STAT3, VPS13D, AQP4, RPS6KA2, ANK3, CTSO, FRY, TAPT1, SHE, AFDN, IL6R, DYRK1A, MUC1, RAB11FIP1, KDR, HMCN1, SGMS2, CASD1, CCDC186, LIFR, MYO1D, ARRDC3,
PPP1R12B, SLCO4C1, CFTR, RNF180, CRY2, DOP1A, MYO6, MAOA, FCHO2, ITSN2, FYCO1, SCN7A, DAAM2, USP53, WWC3, SUSD2, RNF145, GPC4, KIDINS220, LRIG1, FAM13A, FLRT3, PPP2R5A, WDFY3, SHROOM3,
ITPR1, MYO5C, BMP3, ZNF385B, MAST4, KIAA0408, RHOBTB2, UBR2, LRP2BP, ARHGEF38, C3, GANC, TGFBR2, ANOS1, KIAA0319L, BRAF, PATJ, CD93, NKD1, FGD4, NEDD4L, MARF1, KANSL1L, ARFGEF3, CTDSP2,
ZMAT1, ARSD, KIF13B, KITLG, NHSL1, ZNF704, ITGA8, NPNT, FHDC1, TMEM163, DDX17, COL6A6, PRDM16, NEBL, PTPRB, RGL1, VWA2, KCNS3, AQP1, SMARCA2, ACSL5, CACHD1, SH3D19, WSB1, CAPN8,
LPCAT1, SELENOP, ELAPOR2, LAMP3, QKI, NPR1, DPYD, CYBRD1, GNAQ, SPATA6, DIAPH2, LIMCH1, ARHGEF12, LPIN2, PLXDC2, SELENBP1, SPG11, IRX2, IGSF10, COL4A3, ANKRD6, DRAM1, SLC39A8, HECW2, SORBS2,
RBMS2, PJA2, IL1R1, LIMD1, WNK1, CERT1, ABCA8, CNTN6, TNS2, PCDH12, LNX2, LAMA2, MMP28, ABI3BP, PLEKHG1, ESYT3, MAGI1, HIPK1, TMTC2, INSR, KCTD12, ETV1, CHD2, TANC1, CFLAR,
SNX1, PTPRG, SFTPD, MICAL2, SPRED1, NCOA2, CFI, MEGF6, SFTPA1, GUCY1A2, MEF2A, ADH1B, PFKFB2, BMP5, RBPMS, GSAP, PLXND1, RNASE1, HERC1, KLHL24, MTARC2, WWC2, FCHSD2, RAPH1, PARD3B,
EDNRB, RUFY3, CLDN18, SNED1, C4BPA, A2M, AKAP11, IL6ST, KLF9, CPM, RNPC3, KMT2C, HHIP, CYP4Z1, ABCC6, CYP4Z2P, SPON1, PHACTR2, ATP2C2, PRR15L, ERAP1, C1orf21, TMT1A, PRKCE, ITPR3,
JMJD1C, H6PD, AASS, MTMR10, PRDM2, TPPP, FILIP1, HSD17B4, FAM8A1, TMEM125, PRKAR1A, C1QTNF7, SORT1, CALCRL, ST3GAL5, ZDHHC21, ERG, PLA2G4F, CPEB4, MAML2, EDEM1, CYP2B7P, SUSD6, LMO3, C4A

Transcription factor: NR3C2 (nuclear receptor subfamily 3 group C member 2)
